Gene list: PMC6201690 F1
Species: Homo sapiens
Database: Enrichr library PFOCR Pathways 2023
Study: PMC6201690
Set type: genes read from a pathway figure of a published paper
Resource: https://pfocr.wikipathways.org/

Genes (22):
ALAS1, HLA-DQA1, H2-AA, COQ7, FBXO7, GALC, VPS35, KAT8, GAK, TMEM175, SNCA, ASAH1, GBA1, SMPD1, SLC17A5, SCARB2, LRRK2, PINK1, CTSD, MCCC1, CTSB, BST1
